PMC2396493__F1
Homo sapiens, Harmonizome dataset PFOCR Pathway Figure Associations 2024

P53 on the IGF-1 signaling pathway (Pathway Figure Optical Character Recognition, )

Study: PMC2396493
Link: https://pfocr.wikipathways.org/figures/PMC2396493__F1.html
Set type: pathway
Association: protein-pathway associations extracted from figures in published literature
Measurement: association by literature curation

Genes (7):
PDK1, RICTOR, AKT1, IGFBP3, MTOR, PTEN, IGF1
